GO term: sphingolipid metabolic process
Species: Mus musculus
Database: Gene Ontology annotations
Description: The chemical reactions and pathways involving sphingolipids, any of a class of lipids containing the long-chain amine diol sphingosine or a closely related base (a sphingoid).
Identifier: GO:0006665
Synonyms: sphingolipid metabolism
Parent terms: is a lipid metabolic process
Child terms with annotated genes: sphinganine-1-phosphate metabolic process (2); ceramide metabolic process (105); sphingomyelin metabolic process (29); glycosphingolipid metabolic process (63); sphingolipid biosynthetic process (98); sphingolipid catabolic process (32); sphingoid metabolic process (23)
Aspect: biological process
Evidence codes: IBA biological aspect of ancestor; IDA direct assay; IEA electronic annotation; IMP mutant phenotype; ISO sequence orthology; ISS sequence or structural similarity

Genes annotated directly (13):
- Acer1 (alkaline ceramidase 1): acts upstream of or within, IDA PMID:12783875 | involved in, IEA
- Alox12b (arachidonate 12-lipoxygenase, 12R type): involved in, ISS; IEA; ISO
- Aloxe3 (arachidonate lipoxygenase 3): involved in, ISS; IEA; ISO
- Gal3st1 (galactose-3-O-sulfotransferase 1): involved in, IEA; ISO
- Psap (prosaposin): acts upstream of or within, IMP PMID:11371512 | involved in, IEA
- Serinc1 (serine incorporator 1): involved in, ISS; ISO
- Sgpp1 (sphingosine-1-phosphate phosphatase 1): acts upstream of or within, IDA PMID:10859351; IDA PMID:12235122
- Smpd3 (sphingomyelin phosphodiesterase 3, neutral): acts upstream of or within, IMP PMID:22945695 | involved in, IEA
- Spns2 (SPNS lysolipid transporter 2, sphingosine-1-phosphate): acts upstream of or within, IMP PMID:23180825
- Sptlc1 (serine palmitoyltransferase, long chain base subunit 1): involved in, IMP PMID:28100772; IEA
- Tecr (trans-2,3-enoyl-CoA reductase): involved in, ISS; IBA; IEA; ISO
- Tecrl (trans-2,3-enoyl-CoA reductase-like): involved in, IBA
- Zpbp2 (zona pellucida binding protein 2): acts upstream of or within, IMP (occurs in liver) PMID:29536159; IMP (occurs in spleen) PMID:29536159; IMP (occurs in plasma) PMID:29536159; IMP (occurs in lung) PMID:29536159

Genes annotated directly: involved in, IEA (26):
- Gba1 (glucosylceramidase beta 1)
- Sftpb (surfactant associated protein B)
- Fads3 (fatty acid desaturase 3)
- Sptssb (serine palmitoyltransferase, small subunit B)
- Cers2 (ceramide synthase 2)
- Cers5 (ceramide synthase 5)
- Asah2 (N-acylsphingosine amidohydrolase 2)
- Sptlc2 (serine palmitoyltransferase, long chain base subunit 2)
- Sptlc3 (serine palmitoyltransferase, long chain base subunit 3)
- Gba2 (glucosidase beta 2)
- Acer2 (alkaline ceramidase 2)
- Sptssa (serine palmitoyltransferase, small subunit A)
- Asah1 (N-acylsphingosine amidohydrolase 1)
- Smpd2 (sphingomyelin phosphodiesterase 2, neutral)
- Cers1 (ceramide synthase 1)
- Cers4 (ceramide synthase 4)
- Ugcg (UDP-glucose ceramide glucosyltransferase)
- Cers6 (ceramide synthase 6)
- Kdsr (3-ketodihydrosphingosine reductase)
- Smpd5 (sphingomyelin phosphodiesterase 5)
- St8sia1 (ST8 alpha-N-acetyl-neuraminide alpha-2,8-sialyltransferase 1)
- Sgpl1 (sphingosine phosphate lyase 1)
- Cers3 (ceramide synthase 3)
- Psapl1 (prosaposin-like 1)
- Acer3 (alkaline ceramidase 3)
- Gm6993 (predicted gene 6993)

Further genes annotated to more specific terms (112):
A3galt2, A4galt, Abca12, Abca2, Abca8a, Abca8b, Ace2, Agk, Arsa, B3galt1, B3galt2, B3galt4, B3gnt5, B4galnt1, B4galt3, B4galt4, B4galt5, B4galt6, Bax, Casp1, Casp7, Cel, Cerk, Cerkl, Cert1,
Cln6, Cln8, Crem, Cyp4f39, Degs1, Degs1l, Degs2, Elovl1, Elovl2, Elovl3, Elovl4, Elovl5, Elovl6, Elovl7, Enpp2, Enpp7, Etnppl, Fa2h, Fut4, Fut7, Fut9, Galc, Gbgt1, Gla, Glb1,
Gm2a, Gsdmd, Gzmb, Gzmc, Hacd1, Hacd2, Hacd3, Hacd4, Hexa, Hexb, Itgb8, Kit, Lct, Map7, Mecr, Naaa, Naglu, Neu1, Neu2, Neu3, Neu4, Ormdl1, Ormdl2, Ormdl3, Osbp,
P2rx1, P2rx7, Pemt, Pla2g15, Plekha8, Plpp1, Plpp2, Plpp3, Pnpla1, Prf1, Samd8, Sgms1, Sgms2, Sgpp2, Smpd1, Smpd4, Smpdl3b, Sphk1, Sphk2, St3gal1, St3gal2, St3gal3, St6galnac1, St6galnac3, St6galnac4,
St6galnac5, St6galnac6, St8sia2, St8sia3, St8sia4, St8sia5, St8sia6, Tlcd3b, Tm9sf2, Ugt8a, Vapa, Vps54
